Organism: Mus musculus
Source: miEAA, miRWalk GO mature

microRNAs (35):
mmu-let-7b-5p, mmu-miR-103-3p, mmu-miR-124-3p, mmu-miR-128-3p, mmu-miR-133a-3p, mmu-miR-133a-5p, mmu-miR-136-5p, mmu-miR-137-3p, mmu-miR-148a-3p, mmu-miR-149-5p, mmu-miR-150-5p, mmu-miR-155-5p, mmu-miR-15a-5p, mmu-miR-17-5p, mmu-miR-181a-5p, mmu-miR-190a-5p, mmu-miR-19b-3p, mmu-miR-1a-3p, mmu-miR-223-3p, mmu-miR-24-3p, mmu-miR-26a-5p, mmu-miR-297a-5p, mmu-miR-301b-3p, mmu-miR-30e-5p, mmu-miR-31-5p,
mmu-miR-324-3p, mmu-miR-335-5p, mmu-miR-340-5p, mmu-miR-34b-5p, mmu-miR-425-5p, mmu-miR-511-3p, mmu-miR-541-5p, mmu-miR-758-3p, mmu-miR-7b-5p, mmu-miR-9-5p

microRNA set: GO0030036 actin cytoskeleton organization
